Compound: PD231942
Species: Homo sapiens
Database: Probes & Drugs

Targets (5):
- MAPT (microtubule associated protein tau): biochemical pActivity 4.82
- PLA2G10 (phospholipase A2 group X): biochemical pActivity 4.5
- POLB (DNA polymerase beta): biochemical pActivity 5.05
- TP53 (tumor protein p53): biochemical pActivity 4.9
- USP2 (ubiquitin specific peptidase 2): biochemical pActivity 5.0
